PD185893
Homo sapiens, Probes & Drugs

Targets (15):
- TUBA1A (tubulin alpha 1a): biochemical pActivity 4.75
- TUBA1B (tubulin alpha 1b): biochemical pActivity 4.75
- TUBA1C (tubulin alpha 1c): biochemical pActivity 4.75
- TUBA3C (tubulin alpha 3c): biochemical pActivity 4.75
- TUBA3E (tubulin alpha 3e): biochemical pActivity 4.75
- TUBA4A (tubulin alpha 4a): biochemical pActivity 4.75
- TUBB (tubulin beta class I): biochemical pActivity 4.75
- TUBB1 (tubulin beta 1 class VI): biochemical pActivity 4.75
- TUBB2A (tubulin beta 2A class IIa): biochemical pActivity 4.75
- TUBB2B (tubulin beta 2B class IIb): biochemical pActivity 4.75
- TUBB3 (tubulin beta 3 class III): biochemical pActivity 4.75
- TUBB4A (tubulin beta 4A class IVa): biochemical pActivity 4.75
- TUBB4B (tubulin beta 4B class IVb): biochemical pActivity 4.75
- TUBB6 (tubulin beta 6 class V): biochemical pActivity 4.75
- TUBB8 (tubulin beta 8 class VIII): biochemical pActivity 4.75
